Transcription factor: HOXA13 (homeobox A13)
Species: Homo sapiens
Database: ChEA3 tissue library, prostate
Content: genes co-expressed with the factor in samples of this tissue

Co-expressed genes (300):
ANTXR2, MATN2, PARM1, SPOCK3, SPARCL1, KANK1, PGM5, EDNRA, NPNT, ARHGEF7, SLC15A2, CD302, FSTL1, PARVA, LSAMP, STON1, OGN, MYLK, DIXDC1, TPM1, RAB27B, NIPAL2, ITGA1, GPM6B, PXMP4,
ACTG2, SORBS2, ANGPTL2, ZNF649, LRCH2, SLC2A10, TMEM220, SATB1, MASP1, GNAQ, DCN, JAM2, GSTM2, COL14A1, PM20D2, PBX3, CNN1, SMAD4, PDE5A, ACTA2, TSPAN8, DACH1, PARD3B, TACC1, GPRASP1,
IL1R1, WFDC1, PCDH10, ALDH1A2, MAPK10, IL20RA, RBFOX2, ZNF827, CHRDL1, TAGLN, PNISR, CLIP3, TMEM150C, AFTPH, NFIB, VPS36, SMARCA2, GTF2IRD2B, TSPYL5, ACSS1, GNE, PCDH18, ZNF615, PCYOX1, ATP8A1,
SH3BGRL2, TCF21, TIMP3, ZNF577, MEIS1, CPED1, ALDH1A1, AMOTL1, SPTBN1, ANGPT1, RASSF8, TRANK1, GRK3, ABI2, ZNF704, MYOCD, KLK2, TPM2, ADGRA2, RNF150, FAM135A, SLC8A1, SYNPO2, ITIH5, CSRP1,
SOS1, SPRY1, PALLD, FBLN5, BCAS1, PRXL2A, TMEM252, TFCP2, CDC50B, KCNMB1, IRAG1, FREM2, CNTN1, ZNF613, JAZF1, TCF4, PDZRN3, RBPMS, DSTN, ESR1, MYO9A, FBXO32, ZNF292, MOXD1, BAZ2B,
CENPC, RSPH3, SCUBE2, C1S, FILIP1L, BTRC, CBX7, RHOBTB3, FREM1, CARD8, CPQ, BRD10, DPY19L2, ZNF226, TTC3, MYH11, MGP, CACNA2D1, PPP1R12B, ZBTB20, MAOB, ZNF350, KANK2, CHD9, SH3BGRL,
TMEM35A, ITPR1, ACP3, ADHFE1, LPP, CEP68, PEX11A, BMPR1A, N4BP2L1, MPPED2, GSAP, APCDD1, ZNF224, HGSNAT, SIDT1, LRCH1, UACA, PCP4, GARNL3, FBLN1, LIMS2, SCN7A, KDM5D, CYBRD1, TPM3P9,
PNMA8B, PBX1, FCGRT, NIPAL3, RASL12, LAMA4, MSRB3, RUNX1T1, KMT2E, ADCY5, BLTP1, LTBP1, ZNF761, MAP6, RERG, WNT5B, PRDM8, EEF2K, FZD4, ATXN1, HSPB8, MTMR10, RUFY3, RIC3, TRIM13,
NHSL2, SLC35A1, CRY2, NR2F1, LDLRAD4, POU6F1, EPHB6, EDNRB, TRIM38, HNMT, DDX17, INSR, CDK13, TRIM2, AHI1, RCAN3, LDB3, LHFPL6, STAT6, CCDC80, PMP22, SYTL4, TGFB3, NEFH, ROR2,
LPAR6, SEMA3E, APOL4, ABCA8, PLPP3, AFDN, ADA2, JAM3, MPDZ, CRYBG1, ZNF117, PHC1, IGF1, ZNF439, SYT17, AOC3, GREM1, GATAD1, AKAP9, TMEM178B, SH3YL1, ZBTB4, RHOQ, BOC, CSRP2,
SLC23A2, SLMAP, FAM107A, CPE, SLIT2, NTRK2, GPD1L, ICA1L, PPP1R9A, NEXN, BNC2, ALDH7A1, HSPB6, TFDP2, EMP2, PGR, A2M, GCNT2, STXBP6, NPHP3, CREBRF, SYT1, ZNF594, VSTM4, SMAD9,
ARID1B, KIF13B, UBE2J1, LUM, KCNK3, KCNAB1, FBXL7, GOLGA4, VPS54, TSHZ2, KDR, ATP2C1, ARHGEF6, RAI2, GARRE1, PRRX1, CRISPLD2, AC074141.3, MAML2, APOL6, ZC3H6, GSN, ANKRD50, FOXP1, ARHGEF37
